Organism: Homo sapiens
Source: Harmonizome dataset GO Biological Process Annotations 2023
Set type: biological process
Association: gene-biological process associations from curated gene annotations
Measurement: association by literature curation

Genes (46):
- AXL (AXL receptor tyrosine kinase)
- BAG6 (BAG cochaperone 6)
- CASP8 (caspase 8)
- CD2 (CD2 molecule)
- CD244 (CD244 molecule)
- ELF4 (E74 like ETS transcription factor 4)
- EMP2 (epithelial membrane protein 2)
- FCGR3A (Fc gamma receptor IIIa)
- IFNA1 (interferon alpha 1)
- IFNA10 (interferon alpha 10)
- IFNA14 (interferon alpha 14)
- IFNA16 (interferon alpha 16)
- IFNA17 (interferon alpha 17)
- IFNA2 (interferon alpha 2)
- IFNA21 (interferon alpha 21)
- IFNA4 (interferon alpha 4)
- IFNA5 (interferon alpha 5)
- IFNA6 (interferon alpha 6)
- IFNA7 (interferon alpha 7)
- IFNA8 (interferon alpha 8)
- IFNB1 (interferon beta 1)
- IFNE (interferon epsilon)
- IFNK (interferon kappa)
- IFNW1 (interferon omega 1)
- IL12B (interleukin 12B)
- IL2 (interleukin 2)
- IL21R (interleukin 21 receptor)
- IL2RB (interleukin 2 receptor subunit beta)
- KAT7 (lysine acetyltransferase 7)
- KIR3DS1 (killer cell immunoglobulin like receptor, three Ig domains and short cytoplasmic tail 1)
- KLRK1 (killer cell lectin like receptor K1)
- NCR1 (natural cytotoxicity triggering receptor 1)
- NCR3 (natural cytotoxicity triggering receptor 3)
- NFIL3 (nuclear factor, interleukin 3 regulated)
- PBX1 (PBX homeobox 1)
- PIK3CD (phosphatidylinositol-4,5-bisphosphate 3-kinase catalytic subunit delta)
- PRDX1 (peroxiredoxin 1)
- PTPRC (protein tyrosine phosphatase receptor type C)
- RABL3 (RAB, member of RAS oncogene family like 3)
- RASGRP1 (RAS guanyl releasing protein 1)
- SLAMF7 (SLAM family member 7)
- SNX27 (sorting nexin 27)
- TOX (thymocyte selection associated high mobility group box)
- ULBP1 (UL16 binding protein 1)
- ULBP2 (UL16 binding protein 2)
- ULBP3 (UL16 binding protein 3)

Gene set: natural killer cell activation
The change in morphology and behavior of a natural killer cell in response to a cytokine, chemokine, cellular ligand, or soluble factor. (Gene Ontology, GO_0030101)
Link: http://amigo.geneontology.org/amigo/term/GO_0030101
